Organism: Mus musculus
Source: MSigDB 2026.2.Mm, GO biological process

Members (106):
- Slamf8 (SLAM family member 8)
- Slc26a3 (solute carrier family 26, member 3)
- Slc12a5 (solute carrier family 12, member 5)
- Slc11a1 (solute carrier family 11 (proton-coupled divalent metal ion transporters), member 1)
- Rogdi (rogdi homolog)
- Atp1a4 (ATPase, Na+/K+ transporting, alpha 4 polypeptide)
- Chp2 (calcineurin-like EF hand protein 2)
- Slc9a6 (solute carrier family 9 (sodium/hydrogen exchanger), member 6)
- Clic4 (chloride intracellular channel 4)
- Car14
- Ppt1 (palmitoyl-protein thioesterase 1)
- Slc4a10 (solute carrier family 4, sodium bicarbonate cotransporter-like, member 10)
- Cln5 (ceroid-lipofuscinosis, neuronal 5)
- Atp6v0d1 (ATPase, H+ transporting, lysosomal V0 subunit D1)
- Cftr (CF transmembrane conductance regulator)
- Slc7a11 (solute carrier family 7 (cationic amino acid transporter, y+ system), member 11)
- Kcnj16 (potassium inwardly-rectifying channel, subfamily J, member 16)
- Atp6ap1l (ATPase, H+ transporting, lysosomal accessory protein 1-like)
- Slc9c1 (solute carrier family 9, subfamily C (Na+-transporting carboxylic acid decarboxylase), member 1)
- Atp6v0c (ATPase, H+ transporting, lysosomal V0 subunit C)
- Tm9sf4 (transmembrane 9 superfamily member 4)
- Atp6ap2 (ATPase, H+ transporting, lysosomal accessory protein 2)
- Atp4a (ATPase, H+/K+ exchanging, gastric, alpha polypeptide)
- Slc4a9 (solute carrier family 4, sodium bicarbonate cotransporter, member 9)
- Adcy10 (adenylate cyclase 10)
- Oca2 (oculocutaneous albinism II)
- Tpcn2 (two pore segment channel 2)
- Slc45a2 (solute carrier family 45, member 2)
- Slc9a7 (solute carrier family 9 (sodium/hydrogen exchanger), member 7)
- Cckbr (cholecystokinin B receptor)
- Slc9a3 (solute carrier family 9 (sodium/hydrogen exchanger), member 3)
- Tmem175 (transmembrane protein 175)
- Slc9a5 (solute carrier family 9 (sodium/hydrogen exchanger), member 5)
- Clcnkb (chloride channel, voltage-sensitive Kb)
- Rab20 (RAB20, member RAS oncogene family)
- Slc4a2 (solute carrier family 4 (anion exchanger), member 2)
- Slc9a8 (solute carrier family 9 (sodium/hydrogen exchanger), member 8)
- Rab38 (RAB38, member RAS oncogene family)
- Ccdc115
- Rab39
- Slc4a7 (solute carrier family 4, sodium bicarbonate cotransporter, member 7)
- Slc26a4 (solute carrier family 26, member 4)
- Tmem199
- Vma21 (VMA21 vacuolar H+-ATPase homolog (S. cerevisiae))
- Mapk3 (mitogen-activated protein kinase 3)
- Wdr72 (WD repeat domain 72)
- Cln6 (ceroid-lipofuscinosis, neuronal 6)
- Pdk4 (pyruvate dehydrogenase kinase, isoenzyme 4)
- Lamp2 (lysosomal-associated membrane protein 2)
- Tmem106b (transmembrane protein 106B)
- Atp6v0d2 (ATPase, H+ transporting, lysosomal V0 subunit D2)
- Ednrb (endothelin receptor type B)
- Car4
- Trp53 (transformation related protein 53)
- Slc26a6 (solute carrier family 26, member 6)
- Slc4a8 (solute carrier family 4 (anion exchanger), member 8)
- Creg1 (cellular repressor of E1A-stimulated genes 1)
- Car12
- Slc9a1 (solute carrier family 9 (sodium/hydrogen exchanger), member 1)
- Fasl (Fas ligand)
- Rnasek (ribonuclease, RNase K)
- Atp6ap1 (ATPase, H+ transporting, lysosomal accessory protein 1)
- Slc9a9 (solute carrier family 9 (sodium/hydrogen exchanger), member 9)
- Slc4a5 (solute carrier family 4, sodium bicarbonate cotransporter, member 5)
- Mapk1 (mitogen-activated protein kinase 1)
- Lacc1 (laccase domain containing 1)
- Chp1 (calcineurin-like EF hand protein 1)
- Ttpa (tocopherol (alpha) transfer protein)
- Slc26a9 (solute carrier family 26, member 9)
- Atp6v1b2 (ATPase, H+ transporting, lysosomal V1 subunit B2)
- Atp12a (ATPase, H+/K+ transporting, nongastric, alpha polypeptide)
- Atp6v0a4 (ATPase, H+ transporting, lysosomal V0 subunit A4)
- Agtr1a (angiotensin II receptor, type 1a)
- Gpr39 (G protein-coupled receptor 39)
- Atp4b (ATPase, H+/K+ exchanging, beta polypeptide)
- Gpr89
- Aqp11 (aquaporin 11)
- Slc4a1 (solute carrier family 4 (anion exchanger), member 1)
- Atp6v1b1 (ATPase, H+ transporting, lysosomal V1 subunit B1)
- Avpr1a (arginine vasopressin receptor 1A)
- Tmem9 (transmembrane protein 9)
- Slc9a2 (solute carrier family 9 (sodium/hydrogen exchanger), member 2)
- Atp5f1b (ATP synthase F1 subunit beta)
- Atp6v0a1 (ATPase, H+ transporting, lysosomal V0 subunit A1)
- Ube3a (ubiquitin protein ligase E3A)
- Pdk2 (pyruvate dehydrogenase kinase, isoenzyme 2)
- Car2
- Atp6v1h (ATPase, H+ transporting, lysosomal V1 subunit H)
- Slc9b1 (solute carrier family 9, subfamily B (NHA1, cation proton antiporter 1), member 1)
- Atp6v1d (ATPase, H+ transporting, lysosomal V1 subunit D)
- Snapin (SNAP-associated protein)
- Tcirg1 (T cell, immune regulator 1, ATPase, H+ transporting, lysosomal V0 protein A3)
- Cln3 (CLN3 lysosomal/endosomal transmembrane protein, battenin)
- Slc9a4 (solute carrier family 9 (sodium/hydrogen exchanger), member 4)
- Rab7 (RAB7, member RAS oncogene family)
- Lamp1 (lysosomal-associated membrane protein 1)
- Car7
- Avp (arginine vasopressin)
- Slc4a3 (solute carrier family 4 (anion exchanger), member 3)
- Slc4a4 (solute carrier family 4 (anion exchanger), member 4)
- Avpr1b (arginine vasopressin receptor 1B)
- Tmem87a (transmembrane protein 87A)
- Grn (granulin)
- Hvcn1 (hydrogen voltage-gated channel 1)
- Edn1 (endothelin 1)
- Atp6v0a2 (ATPase, H+ transporting, lysosomal V0 subunit A2)

Gene list: GOBP_REGULATION_OF_PH
regulation of pH
Exact source: GO:0006885
